T3M-5
Homo sapiens, Enrichr library DepMap CRISPR GeneDependency CellLines 2023

Set type: genes whose CRISPR knockout reduces the fitness of a cancer cell line
Resource: https://depmap.org/

Genes (311):
POU2F1, LST1, TMSB10, NUP58, TCERG1, YIPF6, ATP2C1, TADA1, ARID3B, STXBP3, SLC3A2, PSME3, ELOF1, SEPSECS, ASCC3, CYP27B1, PSMF1, TP63, RRAGA, PDCL, RAB3A, EXOC2, WAC, HOXA9, SLC4A7,
RBSN, FAM50A, LCMT1, CIT, HNRNPA1, RB1CC1, KCTD10, KLHL35, DPPA5, RICTOR, UFL1, PROCA1, HAO2, H3C7, E2F3, ATP5MK, PPP2R2A, MYCBP, METTL15, DPY30, RBBP7, STRIP1, UBE2Z, ATP5IF1, OR10A4,
ICE2, PIK3CA, RAB35, EPG5, SDHAF2, IDH3A, TUBB4B, CDH3, AKTIP, EGR4, DERL2, HTT, GLIPR1L1, MT2A, KPNA2, RAB10, VCPIP1, MED10, MT1X, KRTAP9-6, BCAP31, CD2BP2, INTS14, ILK, TMEM230,
EXOC4, SP1, NXT1, STAMBP, F3, SLC2A1, EFR3A, CNOT2, SLC39A10, DNAJB6, TADA2A, ARID2, TLN1, HEXIM1, NONO, FOSL1, USP1, CCND2, EEFSEC, FPGS, VPS54, TAF1D, PPME1, CCDC51, BET1,
FADD, CTDNEP1, ATP6V0A2, PHF12, TPRKB, DEFB129, AMY2A, KLHL11, RFC1, PABIR1, VPS8, RANBP3, PNISR, CYB561, WDR48, WDR73, STX4, SETD5, STAG2, ZFX, PTPN1, ARHGEF7, RANBP1, SLC9A3, DIPK1A,
ARF1, CWC27, BIRC6, MYBL2, UQCRQ, HOXC10, CNOT11, DPM3, INHBE, BIRC2, REV3L, OVGP1, AVPR1A, VPS4A, ARHGAP11A, TSC22D2, RMND5A, TWF1, HNRNPA0, RRAGC, PTBP1, CDK6, GOLGA8R, CLPB, SURF4,
BAP1, COG4, BTAF1, C12orf56, BCAR1, HSBP1, UBR5, ITGB1, RAB6A, NFKBIA, TMEM201, BRK1, SCYL1, KNTC1, EAF1, STK40, KIAA1143, STIM1, OR1E2, EIF5AL1, HAPLN2, EMC2, GGNBP2, HNRNPF, RBM10,
ABHD17A, NCKAP1, LEO1, LIN54, SAP130, SLC25A5, AK2, WDR26, EMC6, WDR59, SNAP29, GATAD2A, TRIM28, WAPL, RPP25L, JUN, GRHL2, EMC1, H2AC7, TIPARP, FBXO7, LENG1, TEAD1, BLTP2, NFKB2,
MMGT1, TRAF2, DROSHA, LSM14A, CNOT9, SLC16A1, RGP1, XIAP, DDA1, KMT2D, BARD1, NASP, KLF5, SHE, ZFC3H1, TEFM, BAZ1A, BRAT1, EMC4, RABIF, C18ORF21, NUP35, ZNF593, POLR3D, NUTM2A,
TADA3, TBX3, NFYA, KLF16, H2AC8, ANKRD11, TIPRL, MYG1, MARK2, CRIPT, NDE1, MSL1, PRRC2A, MED19, CACYBP, DDX19A, PNKP, INTS13, BRD7, ATP6V0E1, SNRNP48, BRMS1, KAT2A, YAP1, TRIM43,
USP18, SP2, IMPDH2, VPS52, DLG5, SETD2, USP32, UFM1, FERMT2, CKS2, PPP2R5C, RBM33, ACTR5, GOLGA6D, TUFM, CTNNA1, LIG1, WWTR1, ESYT1, RRP36, SCNM1, TGFBRAP1, LAMTOR4, CTNND1, UBIAD1,
OR4C46, SGCE, CACNB3, RPE65, H4C7, CDCA3, ASF1A, H3C11, POM121, CEP55, E2F1, KIF14, SIX1, YEATS2, TBL1XR1, TOX4, TMEM167A, AMOTL1, IST1, AKIRIN1, ITGA3, PIGH, SCG5, MED24, H1-2,
ATG9A, UBA6, CSH2, TACC3, UMPS, PKN2, SEPHS2, TOR2A, PRDM10, HECTD1, UBA5
